5'-3' RNA helicase activity
Xenopus laevis, Gene Ontology annotations

Unwinding of an RNA helix in the 5' to 3' direction, driven by ATP hydrolysis.

Identifier: GO:0032574
Synonyms: 5' to 3' RNA helicase activity; ATP-dependent 5' to 3' RNA helicase activity; ATP-dependent 5'-3' RNA helicase activity
Parent terms: is a RNA helicase activity
Aspect: molecular function
Evidence codes: IEA electronic annotation

Genes annotated directly (2):
- mov10.L (Mov10 RNA helicase L homeolog): enables, IEA
- XB5951253.L (provisional ortholog of Mov10 RISC complex RNA helicase L homeolog): enables, IEA
